Relations of Homo sapiens PTPN14 in curated interaction databases, through Pathway Commons

PTPN14 interacts with ACAD11 (IntAct/BioGRID) [PMID 27432908, 28514442]; ACAD8 (BioGRID) [PMID 27432908]; ACTB (IntAct) [PMID 22898364]; AFDN (BioGRID) [PMID 34079125]; AHCYL1 (BioGRID) [PMID 28675297]; AMMECR1L (BioGRID) [PMID 27432908]; AMOT (DIP/BioGRID) [PMID 22948661, 25751139, 27432908, 32296183, 34079125]; AMOTL1 (DIP) [PMID 25751139]; AMOTL2 (DIP) [PMID 25751139]; ANKRD50 (BioGRID) [PMID 27432908]; AP1M2 (IntAct) [PMID 22898364]; ARF6 (BioGRID) [PMID 34079125]; ARMC8 (BioGRID) [PMID 27432908]; ATE1 (BioGRID) [PMID 27432908]; ATG16L1 (BioGRID) [PMID 37689310]; BAG3 (BioGRID) [PMID 27432908, 28675297]; BCAR1 (IntAct) [PMID 28007913]; BICD1 (BioGRID) [PMID 28718761]; BICD2 (BioGRID) [PMID 28718761]; BPIFB1 (BioGRID) [PMID 27432908]; C11orf52 (BioGRID) [PMID 34079125]; CAPNS1 (IntAct) [PMID 22898364]; CAV1 (BioGRID) [PMID 34079125]; CBY1 (IntAct/BioGRID) [PMID 27173435]; CCDC85C (DIP) [PMID 25751139].
PTPN14 interacts with CCNA2 (IntAct) [PMID 8553588]; CCNE1 (IntAct) [PMID 8553588]; CCT8L1P (BioGRID) [PMID 27432908]; CD14 (IntAct) [PMID 22898364]; CDC42 (BioGRID) [PMID 31871319]; CDH1 (HPRD) [PMID 12808048]; CDK2 (IntAct) [PMID 8553588]; CDK7 (BioGRID) [PMID 36042349]; CGN (IntAct/BioGRID) [PMID 27173435]; COL27A1 (IntAct) [PMID 22898364]; COPA (IntAct) [PMID 22810586]; COPE (IntAct) [PMID 22810586]; COPS4 (BioGRID) [PMID 22948661, 27432908]; CPS1 (IntAct) [PMID 28514442]; CRLF3 (IntAct/BioGRID) [PMID 27880917]; CSNK1D (BioGRID) [PMID 22948661]; CSNK2A1 (IntAct) [PMID 2153075]; CTCF (IntAct/BioGRID) [PMID 34591612]; CTDSPL (IntAct/BioGRID) [PMID 27880917]; CTNNA1 (BioGRID) [PMID 12808048]; CTNNA2 (HPRD) [PMID 12808048]; CTNNB1 (BioGRID/HPRD) [PMID 12808048]; CUL2 (BioGRID) [PMID 22948661, 27432908]; CUL3 (BioGRID) [PMID 35563538]; CXADR (BioGRID) [PMID 34079125].
PTPN14 interacts with DCLK1 (IntAct/BioGRID) [PMID 27173435]; DDB1 (BioGRID) [PMID 22948661]; DENND1A (IntAct/BioGRID) [PMID 27173435]; DENND4C (IntAct/BioGRID) [PMID 27173435]; DNAH2 (IntAct) [PMID 22898364]; DNAJB11 (IntAct) [PMID 22898364]; DNAJC5 (BioGRID) [PMID 33957083]; E2F1 (IntAct) [PMID 11713253]; E2F4 (IntAct) [PMID 22810586]; EBAG9 (BioGRID) [PMID 34079125]; EEF1A1 (IntAct) [PMID 22898364]; EIF3F (BioGRID) [PMID 31527668]; EIF4E2 (IntAct/BioGRID) [PMID 27173435]; ELOC (IntAct) [PMID 22810586]; EXTL3 (IntAct) [PMID 22898364]; EZR (BioGRID) [PMID 34079125]; FAM120C (BioGRID) [PMID 29395067]; FLOT1 (BioGRID) [PMID 34079125]; FZR1 (BioGRID) [PMID 33306668]; GAS6 (IntAct) [PMID 22810586]; GIGYF1 (IntAct/BioGRID) [PMID 27173435]; GJA1 (BioGRID) [PMID 34079125]; GPS1 (BioGRID) [PMID 27432908]; HADH (IntAct) [PMID 22898364]; HAX1 (BioGRID) [PMID 32877691].
PTPN14 interacts with HDAC4 (IntAct/BioGRID) [PMID 27173435]; HECTD1 (BioGRID) [PMID 28675297]; HECW2 (BioGRID) [PMID 27432908]; HSPA5 (BioGRID) [PMID 36042349]; HSPD1 (BioGRID) [PMID 28675297]; INPP5E (IntAct/BioGRID) [PMID 27173435]; ITGB4 (IntAct) [PMID 22898364]; JPH4 (IntAct/BioGRID) [PMID 28514442, 33961781]; JUP (BioGRID/HPRD) [PMID 12808048]; KCMF1 (IntAct) [PMID 22810586]; KCNE3 (BioGRID) [PMID 33961781]; KCTD3 (IntAct/BioGRID) [PMID 27173435]; KIF13B (IntAct/BioGRID) [PMID 27173435]; KIF2A (BioGRID) [PMID 27432908]; KLHL25 (IntAct) [PMID 22810586]; KRAS (BioGRID) [PMID 30639242, 34079125]; KRT13 (IntAct) [PMID 28514442]; KRT8 (BioGRID) [PMID 34079125]; KSR1 (IntAct/BioGRID) [PMID 27173435]; L3MBTL3 (IntAct) [PMID 22810586]; LAMTOR1 (BioGRID) [PMID 34079125]; LATS1 (IntAct/DIP/BioGRID) [PMID 24255178, 25023289, 25751139, 34079125]; LATS2 (DIP/BioGRID) [PMID 24255178, 25751139]; LCK (BioGRID) [PMID 34079125]; LIMA1 (IntAct/BioGRID) [PMID 27173435].
PTPN14 interacts with LNX2 (IntAct) [PMID 22810586]; LRFN1 (IntAct/BioGRID) [PMID 27173435]; LRR1 (BioGRID) [PMID 22948661, 27432908]; LYN (BioGRID) [PMID 34079125]; MAEA (BioGRID) [PMID 27432908]; MAGI1 (IntAct/BioGRID) [PMID 27173435, 28514442, 33961781]; MAGI3 (IntAct/BioGRID) [PMID 28514442, 33961781]; MARCKS (BioGRID) [PMID 34079125]; MARK3 (BioGRID) [PMID 29089450]; MAST3 (IntAct/BioGRID) [PMID 27173435]; MKRN1 (IntAct) [PMID 22898364]; MOB1A (IntAct/BioGRID) [PMID 24255178, 37536630]; MOB1B (IntAct/BioGRID) [PMID 24255178, 37536630]; MOB3A (BioGRID) [PMID 37536630]; MOB3B (BioGRID) [PMID 37536630]; MOB3C (BioGRID) [PMID 37536630]; MRPS12 (IntAct) [PMID 22810586]; MT2A (IntAct) [PMID 22898364]; MYC (IntAct/BioGRID) [PMID 17070091, 17314511, 21150319, 29467282]; NDEL1 (BioGRID) [PMID 27432908]; NF1 (IntAct/BioGRID) [PMID 27173435]; NPM1 (BioGRID) [PMID 23402259]; OCLN (BioGRID) [PMID 34079125]; PARD3 (BioGRID) [PMID 34079125]; PARD6B (IntAct/BioGRID) [PMID 26186194, 28514442, 33961781].
PTPN14 interacts with PCNA (IntAct) [PMID 22898364]; PDIA4 (IntAct) [PMID 22898364]; PDLIM4 (IntAct) [PMID 22898364]; PDLIM7 (IntAct/BioGRID) [PMID 27432908, 27880917, 28514442, 33961781]; PHF20 (IntAct/BioGRID) [PMID 28514442, 33961781]; PKHD1 (BioGRID) [PMID 34079125]; PKM (IntAct) [PMID 22898364]; PLEKHA4 (BioGRID) [PMID 31091453]; PLK1 (BioGRID) [PMID 22948661, 27432908]; PML (IntAct) [PMID 22898364]; POLE (BioGRID) [PMID 28675297]; PPM1H (IntAct/BioGRID) [PMID 27173435]; PPP1CA (DIP) [PMID 25751139]; PPP2R1A (BioGRID) [PMID 22948661]; PPP2R2A (BioGRID) [PMID 22948661]; PPP2R5C (IntAct) [PMID 22898364]; PRKAA1 (DIP) [PMID 25751139]; PRKAG1 (DIP) [PMID 25751139]; PRKCZ (BioGRID) [PMID 29491746]; PRMT1 (BioGRID) [PMID 34728620]; PSMB1 (IntAct) [PMID 22898364]; PTEN (BioGRID) [PMID 15717329]; PTHLH (IntAct) [PMID 22898364]; PXN (BioGRID) [PMID 34079125]; RAB35 (BioGRID) [PMID 34079125].
PTPN14 interacts with RAC1 (BioGRID) [PMID 31871319]; RANBP10 (BioGRID) [PMID 27432908]; RARA (BioGRID) [PMID 23402259]; RB1 (IntAct) [PMID 2153075, 20088881, 22810586, 22898364]; RBL1 (IntAct) [PMID 8553588, 22810586, 22898364]; RBL2 (IntAct) [PMID 22810586]; RC3H2 (BioGRID) [PMID 30209976]; REL (IntAct) [PMID 22810586]; RHOA (BioGRID) [PMID 31871319]; RHOB (BioGRID) [PMID 31871319, 34079125]; RHOJ (BioGRID) [PMID 31871319]; RHPN1 (IntAct/BioGRID) [PMID 28514442, 33961781]; RMND5A (BioGRID) [PMID 27432908]; RND3 (BioGRID) [PMID 31871319]; RNF43 (BioGRID) [PMID 34702444]; RPL21 (IntAct) [PMID 22810586]; RPL3 (IntAct) [PMID 22898364]; RPS27 (IntAct) [PMID 22810586]; RPS27L (IntAct) [PMID 22810586]; RTKN (IntAct/BioGRID) [PMID 27173435]; S100A2 (BioGRID) [PMID 33961781]; SAMD4B (BioGRID) [PMID 29395067]; SARS2 (IntAct) [PMID 22810586]; SASH1 (IntAct) [PMID 22898364]; SAV1 (IntAct/BioGRID) [PMID 24255178].
PTPN14 interacts with SFN (IntAct/BioGRID) [PMID 36931259]; SFRP1 (IntAct) [PMID 22810586]; SH3PXD2A (IntAct/BioGRID) [PMID 27173435]; SIPA1L1 (IntAct/BioGRID) [PMID 27173435]; SOCS7 (BioGRID) [PMID 32978373]; SPCS2 (IntAct) [PMID 22898364]; SQOR (IntAct) [PMID 22810586]; SRGAP2 (IntAct/BioGRID) [PMID 27173435]; SRP9 (IntAct) [PMID 22810586]; SRSF12 (IntAct/BioGRID) [PMID 27173435]; STING1 (IntAct) [PMID 26405230]; STIP1 (BioGRID) [PMID 28675297]; STK3 (BioGRID) [PMID 22948661, 27432908]; STX7 (BioGRID) [PMID 34079125]; STX8 (IntAct) [PMID 22898364]; STXBP4 (IntAct/BioGRID) [PMID 27432908, 28514442, 28675297, 33961781]; SYDE1 (IntAct/BioGRID) [PMID 27173435]; SYNE3 (BioGRID) [PMID 34079125]; TEAD1 (DIP) [PMID 25751139]; TEAD2 (DIP) [PMID 25751139]; TEAD3 (DIP) [PMID 25751139]; TESK2 (IntAct/BioGRID) [PMID 27173435]; TFDP1 (IntAct) [PMID 22810586]; TGM2 (IntAct) [PMID 14517264]; TJP1 (BioGRID/HPRD) [PMID 12808048].
PTPN14 interacts with TP53 (BioGRID) [PMID 32807901]; TP53BP2 (DIP) [PMID 25751139]; TRIM31 (BioGRID) [PMID 34650049]; TRIM66 (BioGRID) [PMID 31753913]; TRIM67 (BioGRID) [PMID 36215168]; TRIP6 (IntAct/BioGRID) [PMID 32296183]; TRUB1 (IntAct) [PMID 22898364]; UBC (BioGRID) [PMID 22948661]; UBR4 (IntAct) [PMID 22810586]; UPP1 (IntAct) [PMID 22898364]; USP11 (IntAct) [PMID 18408009]; USP47 (BioGRID) [PMID 28675297]; USP9X (BioGRID) [PMID 27432908]; VASP (BioGRID) [PMID 34079125]; VBP1 (BioGRID) [PMID 33961781]; VHL (BioGRID) [PMID 22948661]; VIRMA (BioGRID) [PMID 29507755]; VPS33A (BioGRID) [PMID 29778605]; WBP2 (DIP) [PMID 25751139]; WDR26 (BioGRID) [PMID 27432908]; WWC1 (IntAct/BioGRID) [PMID 22948661, 24366813, 25023289, 27432908, 28514442, 28675297 and 2 more]; WWC2 (BioGRID) [PMID 22948661, 27432908, 28675297]; WWC3 (IntAct) [PMID 28514442]; WWOX (BioGRID) [PMID 24550385]; WWP1 (BioGRID) [PMID 22948661, 27432908, 31340145].
PTPN14 interacts with WWP2 (BioGRID) [PMID 22948661, 25071155, 31048545]; YAP1 (IntAct/DIP/BioGRID) [PMID 22948661, 24255178, 24366813, 25283809, 25751139, 25796446 and 7 more]; YWHAB (IntAct/BioGRID) [PMID 22948661, 24255178, 27432908, 28514442, 33961781, 36931259]; YWHAE (IntAct/DIP/BioGRID) [PMID 17979178, 22948661, 25751139, 36931259]; YWHAG (IntAct/BioGRID/HPRD) [PMID 15324660, 27432908, 28514442, 33961781, 35271311, 36931259]; YWHAH (IntAct/DIP/BioGRID) [PMID 17979178, 25751139, 27432908, 28514442, 33961781, 36931259]; YWHAQ (IntAct/BioGRID) [PMID 36931259]; YWHAZ (IntAct/BioGRID) [PMID 22948661, 36931259]; ZBTB21 (IntAct/BioGRID) [PMID 27173435]; ZFPL1 (BioGRID) [PMID 34079125]; ZNF638 (IntAct/BioGRID) [PMID 27173435]; ZRANB1 (BioGRID) [PMID 35944360]; ZYX (BioGRID) [PMID 34079125].